Gene list: Charcot-Marie-Tooth Disease, Type Ia (disorder)
Species: Homo sapiens
Database: Enrichr library DisGeNET
Set type: genes associated with a disease
Resource: https://www.disgenet.org

Genes (28):
- APP (amyloid beta precursor protein)
- CADM4 (cell adhesion molecule 4)
- CANX (calnexin)
- CNTF (ciliary neurotrophic factor)
- COX10 (cytochrome c oxidase assembly factor heme A:farnesyltransferase COX10)
- ERBB2 (erb-b2 receptor tyrosine kinase 2)
- ERBB3 (erb-b2 receptor tyrosine kinase 3)
- FIG4 (FIG4 phosphoinositide 5-phosphatase)
- GJB1 (gap junction protein beta 1)
- HOXD10 (homeobox D10)
- HSPA4 (heat shock protein family A (Hsp70) member 4)
- KIF1B (kinesin family member 1B)
- LITAF (lipopolysaccharide induced TNF factor)
- LRSAM1 (leucine rich repeat and sterile alpha motif containing 1)
- MAG (myelin associated glycoprotein)
- MFN2 (mitofusin 2)
- MORC2 (MORC family CW-type zinc finger 2)
- MPZ (myelin protein zero)
- NGFR (nerve growth factor receptor)
- NTF3 (neurotrophin 3)
- PMP22 (peripheral myelin protein 22)
- PRNP (prion protein (Kanno blood group))
- PXMP2 (peroxisomal membrane protein 2)
- RAI1 (retinoic acid induced 1)
- RER1 (retention in endoplasmic reticulum sorting receptor 1)
- RNMT (RNA guanine-7 methyltransferase)
- SLC25A46 (solute carrier family 25 member 46)
- TRPV4 (transient receptor potential cation channel subfamily V member 4)
